optic atrophy 12
Xenopus tropicalis, Alliance of Genome Resources disease annotations

An optic atrophy that is characterized by slowly progressive visual impairment with onset usually in the first decade and that has material basis in heterozygous mutation in the AFG3L2 gene on chromosome 18p11.

Identifier: DOID:0080840
Synonyms: OPA12
Parent terms: is a autosomal dominant disease; is a Hereditary Optic Atrophies
Evidence codes: IEA electronic annotation

Associated genes (1):
- afg3l2 (AFG3-like AAA ATPase 2): implicated via orthology, IEA based on AFG3 (Sce), AFG3L2 (Hsa), YTA12 (Sce)
